Organism: Mus musculus
Source: Alliance of Genome Resources curated wild-type expression
Aspect: anatomical structure

Genes expressed here (2):
- Pbx1 (pre B cell leukemia homeobox 1): (TS19, immunohistochemistry) PMID:12591246
- Wt1 (WT1 transcription factor): (TS19, RNA in situ) PMID:8117616

Structure: peripheral blastema
Identifier: EMAPA:27623
Parent terms: part of metanephric mesenchyme
